RBM28
Homo sapiens, Enrichr library BioPlex 2017

Set type: proteins that physically interact with the named protein or belong to its complex
Resource: http://bioplex.hms.harvard.edu/

Genes (33):
PDGFB ZNF2 NOP53 RPL18A RPL18 ZBTB48 SRP68 RBM34 RPL14 RBM4 ZC3H3 ZC3HAV1 GPATCH4 WDR46 RPL28 CNBP MACROH2A2 MAK16 RPS14 H1-4 RPL37A STAU1 KNOP1 DGCR8 NIFK
SART3 NPM1 PRDM5 RPL30 PRR11 PUM3 RRP8 MECP2
